Organism: Saccharomyces cerevisiae S288C
Source: Saccharomyces Genome Database phenotype annotations

Genes whose perturbation gives this phenotype (1):
- DUR12 (bifunctional urea carboxylase/allophanate hydrolase): unspecified, classical genetics PMID:4604238

Phenotype: utilization of nitrogen source: absent (urea)
Parent terms: is a utilization of nitrogen source: absent
